Transcription factor: Tcf7l2 (transcription factor 7 like 2, T cell specific, HMG box) (part 2 of 2)
Species: Mus musculus
Database: TFLink, small- and large-scale evidence

Targets, continued:
Sf3a2, Sec16a, Pnisr, Mesd, Klf4, Prune1, Kdm3a, Dixdc1, Cog8, Ctnnb1, Anxa8, Mbd6, Iars1, Chp1, Qrich1, Lyar, Tram1, Tiparp, Cep44, Zfp622, Taf8, Zhx2, Micos13, Exoc8, Rhpn2,
Arap2, Taf10, Ccnb1, Srsf11, Wdr31, Camsap1, Fbxw4, Erfe, Slc39a3, Erc1, Acp2, Pierce2, Mul1, Itgb1bp1, Grm7, Septin9, Syncrip, Ncoa4, Tmem97, Phf21a, Slco2a1, Rabggtb, Uck2, Cox18, Cdk5rap3,
Nagk, Vps28, Trmo, Fbxo42, Rcc2, Calr3, Strap, Pacrg, Skil, Cops7a, Rfx1, Klhl9, Sun2, Lrpap1, Tuba4a, Hnrnpf, Dcp1a, Xiap, Rap2a, Dicer1, Zfp207, Dhodh, Tmem230, Naa16, Dcakd,
Fus, Limk2, Plcxd1, Nln, Rgl1, Gm21992, Mrps6, Zranb3, Ech1, Hnrnpa1, Rps5, Dcaf7, Trip4, Cldn8, Phactr4, Arhgap22, Uspl1, Gm28778, Fam234b, Chd8, Borcs7, Dcaf11, Crebzf, Emc1, Pcyt1a,
Phf7, Eif4g1, Ppl, Scp2, Mapkapk2, Cdk2, Pgap4, Aqp9, Hspe1, Aga, Prr5, Cdk5, Igfbp4, Usp36, Hdlbp, Cd83, Rab2a, Arf6, Cul2, Cic, Nuak2, Rtf2, Ube2b, Tsc22d1, Srarp,
Tmcc3, Tmem248, Foxk1, Cfap97, Clptm1, Gm10190, Pbld2, Ehd2, Cep97, Klhdc2, Vhl, Brf1, Ppp2ca, Pik3c2a, Snw1, Tcf7, Ifitm7, Pjvk, Fhip1b, Carinh, Rev3l, Ap1m1, Foxa3, Arl6ip6, Net1,
Mbnl1, Tob2, Ndufa13, Elf1, Yes1, Agrp, Ltb4r2, Rnf144b, Klc1, Mypop, Safb2, Tut7, Arhgdia, Fam76a, Ppp4r2, Slc1a5, Ssbp2, Gtf2h5, Hyls1, Krit1, Pabpn1, Pbx3, Plekhj1, Brms1l, Ric8a,
Keap1, Sprtn, Sec61a1, Chd1l, Slc7a7, Gucd1, Cabin1, Rsph3b, Atf5, Chuk, Mast1, Pgap1, Rnpc3, Ube2n, Elk1, L3mbtl2, Odf2l, Larp7, Pex11b, Gm9903, Piga, Nr2c1, Actr1b, Irf1, Rcbtb1,
Spa17, Mtrex, Mindy1, Ablim2, Glt28d2, Ppp1r9a, Mak16, Mrpl46, Osgin2, Slc22a22, Abitram, Gm42791, Mcfd2, Gm10644, Acot1, Rps27l, Clcn3, Mtf1, Slc25a29, Rad9b, Ogg1, Acadsb, Btbd19, Gapvd1, Oaz2,
Ywhaz, Slc60a1, Adamts1, Itpk1, Mpdu1, Map3k2, Zfp319, Hdac10, Uqcc6, Rrm2, Tor1a, Mob1a, Bnip3l, Gpn1, Erh, Wrap53, Ube3a, Snrpa1, Klf2, Anxa11, Syde2, Xpc, Fcgr3, Ubl5, Mecr,
Ruvbl1, Morc2a, Mast4, Wdr90, Zdhhc21, Lgals3, Wfdc3, Crls1, Eif2s1, Cyp2u1, Rps3a1, Sap30l, Med1, Ankrd10, Lsm12, Gm11168, Med12l, Chtf18, Rgs12, Dcaf13, Aig1, Tlr8, Zfp94, Rnf128, Fgf18,
Il13ra1, Pmm1, Dynlt4, Sh2b1, Rragd, Nectin3, Rfesd, Hmgcr, Lrrk1, Oxsm, Ugcg, Mettl14, Cpsf4, Tubb4b, Ramac, Gtf2b, Ankrd13a, Cnksr3, Rfc2, Rnmt, Ndrg3, Gnai3, Prpf6, Bcl10, Ccdc134,
Emc10, Rock1, Pole3, Wdr18, Tent5b, Gm973, Psme3ip1, Prdx2, Ctbp1, Slc50a1, Uqcrc1, Sec61a2, Psen1, Pcdhb19, Slf2, Ercc3, Pcmtd1, Shoc2, Gpatch3, Tekt2, Armc1, Gcc1, Rab14, Trappc3, Btbd3,
Nat10, Rsad2, Ergic3, Tppp, Cep350, Matr3, Cdan1, Ccdc174, Tcirg1, C2cd3, Mettl25, Pik3r4, Jade3, Brca1, Fancc, Thyn1, Aars2, Cdc42bpa, Cbx6, Rad50, Erlin1, Fkbp3, Zfp36l2, Ist1, Spart,
Ak6, Dbf4, Mid1ip1, Nedd8, Cnppd1, Npc1, Cep68, Serpinb5, Mlf2, Gaa, Gm26897, Rab1a, Rassf1, Vac14, Npepl1, Metap2, Prpf4, Gsk3b, Gstm1, Hgs, Chfr, Sh3bgrl2, Wdr48, Coro1c, Echdc3,
Polr1d, Cbr3, Scai, Acvr1c, Hectd3, Ccdc61, Dock4, Septin10, Cfap52, Tspyl2, Mrps16, Aspm, Ccdc191, Tspan9, Spata13, Chtf8, Npas2, Gbp5, Lonp1, Swi5, Cry2, Pdcd10, Cgas, Cux1, Rapgef2,
Carhsp1, Wbp1, Scaf8, Gtpbp4, Sbf1, Atg14, Il17re, Nt5dc3, Immt, Prrg2, Ccnt1, Ajm1, Nkain1, Arl16, Clu, Smim33, Pxk, Apoc2, Ccdc88a, Itprid2, Ier5, Aifm1, Hps1, Ndfip2, Ube2q2,
Etf1, Lmo7, Cdc20, Sft2d2, Denr, Megf9, Jakmip1, Nsun3, Fscn1, Ppm1d, Rhbg, Polk, Tpx2, Agfg2, Med13l, A330017A19Rik, Ppp1r2, Emc7, Ing3, Rraga, Emc3, Strip1, Tpst2, Fbxl21, Tnfrsf9,
Ppm1a, Psapl1, Vps54, Pcgf5, Zc3hav1, Cdc73, Atosa, Marchf3, Cul5, Ndufa6, Ireb2, Fam53c, Timm22, Bop1, Chic2, Gla, Pex12, Usp19, Pym1, Khdc3, Mier1, Fxr2, Btbd7, Sertad4, Toe1,
Cyhr1, Cdc123, E2f1, Mplkip, Lmbr1l, Gfod2, Nfatc2ip, Dctn4, Ubald1, Tsr3, Hspa2, Rchy1, Zc3h8, Fam222a, Zfp706, Fbxo31, Kidins220, Pld3, Rnf141, Paf1, Dcp2, Dnase2a, Tkt, Pwp1, Lamtor2,
Sesn2, Adpgk, Parp12, Lrwd1, Ark2n, Ddx39a, Zfp513, Pias2, Mpzl3, Dennd4b, Zfp740, Sp9, Mrpl50, Eogt, Dusp10, Eml4, Prdx1, Eloc, Gm6658, Leng8, Hacd3, Dis3l, Tubb2a, Raf1, Rps6,
Lpcat3, Dnajc4, Chd6, Phax, Tmem19, Lsm3, Rpl14, Ncapd2, Xpot, Trim29, Has3, Ano6, Adck5, Canx, Marchf5, Rdh16f1, Nup50, Gm7008, Gid4, Sf3b2, Pelo, Stx6, Gdpgp1, 4833439L19Rik, Spns2,
Pms2, Lnx2, Zfp180, Nrxn2, Josd2, Evi2b, Inpp5k, Nadk2, Dusp7, Ppp1r12a, Bcar3, Arih2, Spata33, Wdr6, Rbm10, Ccdc71, Tmeff2, Top6bl, Tdrd3, Cox19, Acad10, Tcf24, Rapgef1, Mrpl32, Ifrd2,
Slc7a11, Mlip, Mtch1, Egln3, Cfap206, Fsip1, Arfrp1, Myc, Ddx17, Eif2ak4, Gatad1, Taf9, Xrra1, Hexim2, Atp5mc2, Cdc16, Acsl4, Otud3, Tbcb, Naa40, Nck1, Rbmxl1, Zc3h4, Kif3a, Cirbp,
Cpsf2, Ccnl2, Mbd2, Eps8, Helz, Hps4, Mtln, Taok3, Nsd3, Slc25a28, Ube2v1, Unc93b1, Grk3, Pgap2, Snx17, Scrib, Wbp1l, Ube2l6, Cdyl, Mlycd, Romo1, Bax, Nup54, Als2, Gm20695,
Cldn15, Tmem127, Nudt16, Fahd1, Capzb, Appbp2, Numa1, Baz2b, Stx4a, Plin3, Pi4ka, Cnih4, Gtf3c2, Meiob, Prpf31, Nras, Il1rap, Clcn2, Sfxn4, Lsm14b, Eps15l1, Map2k7, Dnajb1, Ndufs8, Gga3,
Cdh2, Dnajc16, Srsf7, Tubgcp5, Lhcgr, Prkag2, Synm, Chmp2b, Iftap, Sdc1, Myl6, Csnk2a2, Ube2f, Wdr11, Primpol, Pemt, Mafg, Il4i1, Sumo2, Cyren, H3-3a, Eif1a, Ampd3, Mphosph9, Vps33a,
Gm37240, Nfyb, P3h1, Fam50a, Stim2, Ece1, Cbx5, Ptma, Bmp8a, Ggct, Efcab14, Vwa1, Myo9b, Ywhah, Arpc5l, Mvk, Crebrf, Lrrfip1, Ldah, Znhit3, Wdr70, Taldo1, Cnot2, Cox5a, Tpt1,
Hsp90ab1, Foxa1, Glce, Ncln, Rrp1, Nr2f6, Trim44, Twsg1, Noa1, Ppp5c, Rhobtb1, Crim1, Tob1, Cstb, Ptpn2, Zc3h18, Wars1, Cyp2j9, Mprip, Rubcn, Rpl13, Lbr, 4933427D14Rik, Coasy, Polr1c,
Alpl, Tmco1, Igfn1, Mrpl2, Ewsr1, Cdnf, Smu1, Cbx1, Iqch, Cep83, Abca5, Siah1b, Wdr73, Il1f10, Dhcr7, Ttbk2, Ift80, Atg10, Smim12, Rrp8, Zdhhc5, Wwtr1, Tmem175, Commd3, Rnf38,
Aox4, Cdk9, Med18, Agps, Zfp532, Cct6b, Gpaa1, Epo, Tbc1d4, Psma3, Tgfbr3, Cox6a1, Reg3b, Ran, Alg12, Fam162a, Tmem198b, Wwc2, Tnrc18, Nrbp1, G2e3, Edn1, Lrrc59, Snorc, Huwe1,
Cenpu, Ube2ql1, Acad11, Abhd15, Hadhb, Galnt11, Gtpbp8, Zfp335, Nsmaf, Nudt7, Glrx3, Larp1, Gars1, Nabp2, Or10ak9, Dnajc27, Fam124a, Ercc2, Hltf, Ythdc1, Ubr4, Cep126, Tbc1d14, Adam9, Tcerg1,
Poc1b, Mipol1, Stoml2, Eef2, Ogfr, Cep131, Rapgefl1, Utp3, Aebp2, Slc13a4, Rnf114, Parpbp, Osbpl2, Nagpa, Arfgap1, Txndc16, Mmp24, Emd, Card10, Sec13, Mfsd1, Cmtm4, Ndufb10, Mpnd, Ormdl1,
Hspd1, Egln1, Pag1, Deaf1, Spout1, Mphosph6, Slc39a4, Kif21b, Cutc, Ube2e2, Eprs1, Ogfod2, S100a16, Copg1, Hint2, Mylk3, Nbr1, Dnajc14, Akain1, Rad54l2, Stag1, Zbtb17, Ets1, Tm2d3, Supt16,
Mad1l1, Dnajc25, Dgat1, Hnrnpa2b1, Cbs, Gpatch2l, Smarcc1, Cdh1, Pam, Trak2, Usp42, Magi1, Smim11, Tmem41a, Cdk8, Klhl5, Tada2b, Rmnd1, Rhebl1, Naa60, Srrm1, Jph1, Gatd3a, Supt5, Copz1,
Plch2, Lrp1, Cdk13, Zng1, Hadha, Cpsf6, Pik3cb, Dyrk1b, Cmtm7, Dhrs3, Smpd4, Pan3, Gm9958, Abhd17a, Gspt1, Decr1, Pip4k2c, Slc10a7, Map7d1, Setd3, Gabpb1, Psmd12, Yipf6, Tent4b, Smad1,
Zbtb40, Stx12, Itga2, Psmb7, Nanos1, Rnf6, Tnpo1, Epg5, Tfec, Rbm14, Pigv, Foxred2, Snap25, Actn3, Clock, Mafa, Mcm8, Dhx8, Zc3h10, Hnrnpa3, Ndufv2, Zgpat, Rictor, Tfrc, Rpia,
Tbx3, Ccdc162, Rprd1b, Tinf2, Cdkl3, Pskh1, Stat3, Gng7, Mon1a, Arhgap11a, Orc6, Deptor, Fth1, Tmem116, Pdap1, Ints7, Ttll8, Foxo6, Ssmem1, Rps6ka1, Atp9b, Klf10, Trmt5, Grn, Foxd2,
Csde1, Ppat, Serinc3, Ube2j2, Abhd3, Bmf, Ndst4, Diaph2, Gne, Tasor, Tmx1, Gid8, Tmem41b, Adarb1, Slc38a3, Meis2, Avpi1, Commd2, Adprh, Mycbp2, Gzf1, Ginm1, Cnot1, Bbs7, Cpeb3,
Kdm6a, Mrpl37, Ddx23, Dusp2, Hnrnpll, Cbx8, Gja1, Cenpx, Lamp2, Hnf1a, Acaa1a, Slc33a1, Zfp865, Rbak, Phrf1, Elovl5, Polr2f, Dync1li2, Ints3, Alg1, Chordc1, Slk, Fam8a1, Pbk, Nipbl,
6430550D23Rik, Mcm4, Edaradd, Ctnnbip1, Crtc3, Spryd3, 4933427D06Rik, Heatr6, Vps26a, Lrp3, Evx1, Rexo5, Acot12, Mtres1, Pnpla6, Mpc1, Taf5l, Wdr89, Recql4, Ulk2, Ano10, Lrrc8a, N4bp2l2, Cebpd, Il6ra,
Mark2, Tpd52l2, Nr5a2, B4galt5, Ankrd54, Atp6v0e, Nod2, Dennd4a, Hars2, Gk, L2hgdh, Cdca5, Kmt2e, Cwc22, Tmem68, Casp3, Wdr45b, Znrf3, Ufsp2, Kat8, Mrps12, Il6st, Dlgap4, Wdr47, Slit2,
Map2k2, Klf11, Cnr1, Ezh1, Scrn3, Ugp2, Tfeb, Adgrv1, Cep78, Tmem243, Pcnx1, Psd3, Acta2, Rpusd2, Abraxas2, Nfe2l1, Afg3l2, Tgfbrap1, Cnpy3, Anks3, Fry, Dlx1, Nucleolin, Atp13a3, Zhx3,
Stx8, Cnot3, Dad1, Papss1, Gatb, Tnpo2, Cpsf3, Pggt1b, Esam, Gm10719, Rsf1, Zfyve9, Gbf1, Dhx38, Ank3, Homer1, Inafm1, Mrto4, Erlec1, Zbtb38, Inpp4b, Ttll4, Cstdc2, Gnb1l, Nck2,
Znfx1, Yap1, Ogt, Alkbh7, Gm37988, Rcl1, Evi5, Chkb, Ulk1, Ints5, Asb13, Dab2ip, AU041133, Tsc22d3, Zfp697, Rad23b, Cage1, Sgk1, Ptprg, Orai1, Exoc5, Mrs2, Eif4ebp1, Cdc34, Usp25,
Tle1, Uqcc4, Atp6v0b, Ppp2r5e, Oga, Vezt, Mthfsd, Garnl3, Ppp2r5d, Slc15a4, Klf3, Stard7, Uba2, Nans, Tcf3, Gm42878, Zfp36l1, Rdh5, Mlec, Chmp4b, Fgf1, Snx19, Gm10722, Vcf1, Spc24,
Socs3, Zfp672, Tbc1d20, Gata4, Amd1, Icmt, Smg1, Txnl4b, Pwwp3a, Bst1, Bloc1s3, Rpap3, Myh9, Flrt3, Borcs6, Myo18a, Chd9, Med20, Tnfaip3, Bag4, Foxp4, Usp1, Tex2, Tubgcp2, Pan2,
Atp6v1a, Cd44, Brpf1, Ptdss1, Nop14, Bap1, Prpf40b, Maco1, Alcam, Camk1d, Dnajc8, Cobll1, Tfap2b, Acot13, Tra2a, Smarcd3, Bmp2k, Poldip3, Nup58, Nampt, Bms1, Xrcc1, Mettl22, Btrc, Trappc14,
Agtr1a, Fuca1, Tab3, Cpsf4l, Slc44a1, Slc35a1, Abcd3, Spata1, Usp35, Axin2, Kansl3, Tdp2, Tmx4, Mmgt2, Vwf, Rab43, Zfp41, Septin2, Gm2a, Snrpg, Sesn1, Frat1, Nup188, Sec14l2, Ntaq1,
Kctd18, Wdr12, Dna2, Smim14, Dop1b, Shld2, Ppa2, Gng5, Sbk1, Esrp2, Fam180a, Atp6v0e2, Chmp6, Tcf4, Sdf4, Asf1b, Ctdp1, Pla1a, Txnrd1, Kcnh1, Ss18l2, Rpl26, Larp1b, Aste1, Brms1,
Coq9, Cox15, Zfand3, Spaca6, Ctdsp2, Pitpnb, Pls3, Nsfl1c, Nudt13, P4hb, Gar1, Fam20c, Tmem167, Usf3, Zfp707, Tmem260, Zfp1, Ripk2, Dnaaf5, Nosip, Slc66a2, Mtmr14, Spdya, Acss2, Arhgap29,
Kctd13, Phf20, Trp53, Otud4, AU040320, Tor1aip1, Cnpy2, Lman1, Slc7a5, Lce3b, Uqcc1, Gls, Uggt2, Gabpa, Cib1, Dpp8, Tbcc, Phb1, Adprs, Zfr2, Sh2b3, Tmem209, Dars1, Serac1, Ssu72,
Krt6a, Rarb, Slc4a7, Cyp26a1, Ugt1a6a, Paqr3, Hlx, Usf1, Parp4, Gas2, Bmpr1a, Hells, Dmac2l, Gnpda1, Zfp664, Ing2, Katnal1, Gchfr, Tasor2, Pcif1, Atox1, Ecm1, Ccdc43, Mars1, Irs2,
Hddc2, Dtnb, Bmp8b, Zfp346, Rhbdd3, Zfp644, Borcs5, Anapc11, Dnaaf1, Rpl15, Habp4, Gdi1, Lamb2, Btbd10, Rac1, Tmem170, Wdr77, Samd8, Tgfbi, Serpinb8, Pltp, Dhx35, Pomp, Ppp4r3a, Uba3,
Rab24, Dazap1, Msmo1, Atraid, Smg5, Cab39l, Gm9949, Acad8, Foxn2, Nudc, Efcab9, Stxbp5, Socs4, Blm, Ptrh1, Il15, Ric1, Cip2a, Slc5a9, Ubap2l, Fubp1, Mical2, Dusp22, Secisbp2l, Agtpbp1,
Tatdn1, Slc66a3, Fpgs, Rbm26, Zfp219, Vps13b, 1810010H24Rik, Cenpo, Ovca2, Anapc7, Zfp292, Npc2, Snrpd3, 4930524J08Rik, Kansl1, Pwwp2a, E030030I06Rik, Aff4, Cnnm3, Pcdhb11, Slc38a10, Tmem120a, Slbp, Snd1, Gmnn,
Rap1gds1, Cntrl, Naa25, Casp8ap2, Ola1, Dusp4, Nkrf, Snx15, Atp2b4, Aen, Rps3, Ppp2r2d, Ypel1, Cox5b-ps, Slc16a10, Scamp4, Dach1, Ndufs2, Srcap, Fam117a, Sav1, Rnf115, Slc39a6, Odad1, Tgds,
Ipo9, Slc25a20, Txndc12, Mroh8, Srp19, Mrpl57, Tlx2, Ube3c, Psmc5, Noc4l, Sart3, Spcs1, Vps72, Utp4, Krt80, Ppp1r10, Ssna1, Bdnf, Oard1, Leprot, Hmcn1, Dusp6, Bora, Asb3, Acaca,
Gm17268, Ube4a, Megf8, Nup37, Sgtb, Baz1b, Abcg2, Ttc12, Ephb3, Rbks, Dtl, Slc25a42, Ten1, Ptk2, Pde4b, Ash1l, Tshz2, Fam135a, Slc35d1, Abca14, Knstrn, Ttc7, Eed, Kazald1, Dstn,
Ipo13, Col9a2, Xbp1, Hivep2, Ggnbp1, Khsrp, Sdhaf2, Map3k7, Tmem204, Urod, Nup214, Rbm25, Gmeb1, Ifnlr1, Gpd1l, Dut, B4galt7, Sh3gl1, Ap3m2, Lix1l, Ep300, Rnf41, Sec24c, Paip1, Epc2,
Fancf, Spag11, Irf8, Cyp2d26, Snai2, Hsd17b4, Pdzd2, Lpar1, Tmem80, Nnt, Myod1, Ndufv1, Ubtfl1, Zfp580, Fhad1, Srrm2, Larp4, Fmn1, Rab30, Stau1, Tmem50a, Chrna9, Wnt9a, Gfral, Tm2d1,
Mettl4, Slc4a4, Catsperg1, Inip, Mst1r, Thrap3, Rnps1, Cptp, Bod1, Gtf3a, Fbh1, Ruvbl2, Jkamp, Actc1, Vil1, Kdf1, Macrod2, Diaph1, Fiz1, Rps6kb1, Med26, Alkbh4, Pygb, Acadvl, Mtmr10,
Ccdc159, Ccdc18, Letm1, Gde1, Cep70, 4930523C07Rik, Adss2, Pcdhb17, Rif1, Lap3, Tsku, Rita1, Hs3st1, Zfp696, Snrnp40, Notch1, Zfp553, Rab22a, Faf1, Rnf187, Anp32e, Sc5d, Vcl, Cndp2, Krt32,
Uqcrfs1, Zbtb7b, Sertad1, Cct8, Acap2, Tigd5, Ascl4, Arpc5, Dnph1, Rxfp1, Snrnp48, Gm20503, Etaa1, Cfap298, Gdpd5, Mcrip1, Arid3a, Entr1, Abracl, Lrrc8d, Skap2, Sash1, Hsd17b2, Usp53, Akt2,
Sec24d, Fam43a, Ddx3x, Sardh, Lpcat4, Zfyve1, Slc25a32, Psat1, Atp2b1, Cks1b, Dusp1, Slc25a27, Nek2, Vamp2, Vdac2, Parp2, Cep76, Tox4, Clta, Zfp597, Dcph1, Pdha1, Bcs1l, Setd5, Fadd,
Ino80c, Gm10643, Cers5, Sri, Adck1, Ndufab1, Zfp518b, Nhlrc1, Rfc5, Pcbp3, Col18a1, Txn2, Nudt1, Armc6, Ehmt1, Fbxl12, Gm10941, Gmfb, Ticrr, Hspa13, Lcmt2, Zrsr2, Dnm3, Fdft1, Serpinb10,
Atp6v1b2, Trmu, Rab3gap2, Lifr, Gm21981, Rnf215, Eef1akmt2, Rgs19, Ermp1, Mms19, Ankfy1, Hif1a, Zfp846, Strn4, Cdk19, Phf3, Gm10447, Tuba8, Syt8, Acvr2b, Ambra1, Rrn3, Snrnp70, Ccdc185, Lipt2,
Pex10, Rplp0, Dctn1, Uqcr11, Klhl25, Tjap1, Arhgap35, Bahd1, Prkcsh, Cand1, Plec, Lsm1, Cdc7, Brap, Rmc1, Rnf181, Cpap, Pcx, Snx33, Ackr4, Atg16l1, Agbl5, Fbxw11, Ikbkg, Pip4p1,
Ppp2r1a, Hmox2, Trappc6a, Cisd1, Creld2, Twnk, Ext1, Mapre2, Letmd1, Scarb1, Camta1, Ttll7, Lmna, Btbd9, Ap4e1, Ogdh, Rspry1, Oscp1, Rpl27a, Acer2, Cacfd1, Usp54, Rmdn3, Rhno1, Dst,
Ankib1, Vwa2, Mrps18b, Tmem140, Enoph1, Slc2a12, Sgms1, Cadm1, Sar1b, Pdpk1, Fam53b, Naa38, Actn4, Tfcp2, Ttc14, Sppl2b, Isy1, Lta4h, Plekhg2, Fem1a, Cd2ap, Nfat5, Mecom, Retreg3, Gnb1,
Pdcd4, Gmppb, Nadsyn1, Psmb3, Cenpl, Ism2, Gm28036, Ubald2, Iqsec1, Snrpa, Usp12, Cyb5d2, Rad51, Arpc2, Hebp1, Esf1, Zfp112, Ywhaq, Idh2, Ndufb8, Gata3, Lnpep, Riok3, Adgrl3, Txndc9,
Tbce, Inpp5d, Opn3, Fat1, Golga1, Slc12a9, Cnot7, Macf1, Rmnd5a, Gng11, Zfp623, Dnttip1, G3bp1, Plekhh3, Atoh8, Plagl2, Mapk8, Scaf11, Cblc, Mphosph8, Sugp2, Gm20390, Ankrd22, Mtor, Dcaf12,
Ttc39a, Gm11034, Pygo2, Nt5e, Ahdc1, Cltc, Micos10, Nudt22, Uqcrc2, Tmem177, Afg3l1, Aacs, Fig4, Ephx3, Znrf2, Krt5, Rgmb, Ppp3cc, Mtrr, Dnaja3, Sh3kbp1, Vamp4, Taok2, Psmc4, Vps37b,
Eloa, Ubac1, B4galt1, Krtap2-20, Polr3a, Recql, Cdt1, Ythdf1, Socs5, Ptcd1, Ndufaf7, Oxnad1, Ccnj, Pus7, Eri3, Ptbp1, Cops3, Ccdc157, Ankle1, Gm10720, Usp37, Mycbp, Il31ra, Dpy30, Acy1,
Zscan22, Tomm20, Fbf1, Ralbp1, Cyp39a1, Chn2, Cdc37, Nphp3, Ilf3, Slc4a1ap, Galr3, Qser1, Morf4l1, Bud31, Tor2a, Ttc39d, Ddx51, Por, Prxl2c, Atf2, Ppp1r3c, A630095N17Rik, Txnip, Fktn, Ung,
Pkm, Aqp8, C2cd5, Magoh, Rundc3a, Acyp1, Sh3bp1, Mob1b, Ppme1, Inpp5a, Mrpl43, Sarnp, Nt5dc1, Hnrnpr, Top1, Macrod1, Zc3h6, Xrcc4, Rbbp6, Tyw1, Ppif, Ifitm10, Jtb, Hacd1, Zswim7,
Fubp3, Ptch1, Gbp10, Kntc1, Enox2, Fchsd1, Nub1, Prr14l, Ier5l, Hsf1, Nostrin, Zbtb46, Xrcc3, Snx11, Tmem123, Ift20, H2ac20, Cdk4, Ahi1, Ubr3, Ppfia3, Mrtfa, Mep1b, Slc26a2, Fgd6,
Pofut1, Prpf40a, Inpp4a, Mroh2a, Ip6k1, Bahcc1, Taf11, Pde4dip, Smad7, Gskip, Unc45a, Chtop, Rpp25l, Mon2, Csnk1g1, Ddx54, Trappc2b, Eef1akmt1, Nos1ap, S100a14, Eef2k, Rhou, Dnajb14, Pms1, Cdh3,
Sp5, Zswim8, Aldh2, Ckap2l, Cav1, Jmjd6, Xrcc5, Polr2h, Smg7, Trappc2, Enho, Lamtor1, Hectd2, Abraxas1, Nubp1, Large1, Dhx37, Gstm6, Cdk11b, Puf60, Lrrc51, Prelid3b, Sgms2, Ube2g2, Uhrf1,
Zfp12, Ranbp2, Gatad2b, Ube2v2, Or4k37, Agfg1, A730061H03Rik, Ncoa5, Rnf123, Krt23, Serbp1, Kdg4, Chl1, Unc5b, Napepld, Ktn1, Atp6v1d, Ttk, Bpnt1, Lrig3, Ube2c, Sbds, Gpr137, Foxj3, Clec2d,
Polr1f, Cant1, Dnajc7, Tsn, Kctd3, Rad23a, Pofut2, Edrf1, Ndufb2, Pcdhgc3, Creb3l2, Fyttd1, Thumpd3, Sdccag8, Csrnp2, Tent4a, Dcaf1, Szt2, Vmac, Sgf29, Tex264, Gm29609, Ppp1cb, Acvr1b, Ptpn23,
Frs2, Nfxl1, Hmox1, Syt9, Sdr39u1, Chaf1a, Dis3l2, Cep135, Ccpg1, Tas1r1, Prdx3, Wls, Xpo4, Hycc1, Hspbap1, St13, Rnf207, Chsy1, Atp1a1, Luc7l, Flt3l, Polr1b, Slc6a12, Hspb6, Gm21738,
Jak2, Dek, Tsnax, Spag5, Hs6st1, Zfp384, Rab10, Snx21, Fam193b, Phf12, Oat, Zfp784, Nsrp1, Cdr2, Sec63, Nr3c2, N4bp2, Katna1, Ldhd, Stam, Tufm, Trim24, Arhgef26, Tas2r143, Amot,
Otud1, Hnrnpd, Btg3, Tanc1, Ankrd9, Dcaf6, Plcl2, Iah1, Helq, Ap1g1, Rptor, Sox12, Wnk4, Taf12, Acadm, Myh13, Rps15, Elmo3, Mill1, Mrpl35, Gys1, Carnmt1, Kpna1, Rasa1, Rrs1,
Sgpp1, Tmem82, Hdgfl2, Npr1, Map7, Nsun2, Csnk1e, Plekhm2, E2f5, Mcc, Obi1, Ctu2, Slc6a6, Slc43a1, Laptm4b, Ugt1a2, Nr4a2, Slc35f6, Kdm1a, Pxmp2, Kbtbd7, Slc25a3, Nol11, Ncald, Uevld,
Ces2g, Rtraf, Incenp, Depdc1b, Elac1, Mrpl17, Rab12, Alg2, Crebl2, Ndufs6, Sumo3, Cog3, Ankrd24, Trpm7, Grb7, Pkig, Prxl2a, Hexim1, Gtf2a2, Ecpas, Krt17, Tmem160, Zfp787, Lef1, Usp6nl,
Ttc38, Ahsa2, Cep162, Pprc1, Adamtsl2, Zfp386, Rpl18a, Hivep3, Cfdp1, Akr1a1, Llgl1, Krt15, Espn, Col5a2, Rad1, Tia1, Ankmy2, Odam, Arrdc3, Zcrb1, Lss, Cstf2, Spast, Nfe2l2, Lca5,
Slc35e1, Slc25a38, Tlr3, Atp6v1f, Zbtb6, Itga2b, Zfp770, Ssbp3, Naa30, Rab28, Mrpl9, Ptpa, Ficd, Arnt, Nek1, Pdk2, Pgk1, Itgb1, Gtf2f2, Lyset, Asxl2, Exph5, Fryl, Fchsd2, Traip,
Sike1, Vps8, Taf4b, Ankrd17, Arhgap42, Cdiptos, Zfp35, Tpr, Cnp, Kat6b, Pdcd6ip, Usb1, Rgp1, Exo5, Znrd2, Psma5, Bad, Sumf2, Prdm10, Pdss2, Snap23, Dolk, Fgfr1, Amz2, Cs,
Ppp4r3b, Mta2, Elp2, Zswim6, Ubxn2a, Tmem220, Rpl7l1, Clcn5, Pcbd2, Ermap, Siral2, Tmem126b, Manf, Enc1, Cyp27a1, Nrdc, Gipc1, Nfkbiz, Efna1, Aqp3, Cops8, Prnp, Spata2, Kctd7, Nol9,
Commd9, Plk2, Atp8a2, Mtrf1l, Tomm6, Gng12, Fam110a, Atp6v1c1, Pknox1, Atic, Adrm1, Inpp5e, Ccdc59, Pdzk1ip1, Zfp827, Rab11fip3, Zcchc14, Ldlr, Mrpl13, Dbp, Tbc1d10b, Nabp1, AA474408, Rdh13, Tpgs2,
Alkbh3, Brd4, Fzr1, Zfp414, Lims1, Rnd3, Nktr, Gm26920, Rbm38, Lrrc14, Mov10, Nup43, Poln, Aimp2, Fa2h, Klf13, Srsf4, Agpat5, Ap1s2, Tle4, Shisa7, Gmcl1, Pnpla8, Spg21, Cyp2e1,
Acot7, Elapor2, Arl5a, Atpsckmt, Setd1a, Cbarp, Mtnap1, Armc7, Myo5b, Ciapin1, Fbrsl1, Lats2, Pklr, Tnnt2, Maskbp3, Tex30, Hook2, Nufip2, Tbpl1, Timcc, Pcmt1, Abl2, Zfp398, Osbpl8, Rheb,
Rpp38, E2f2, Bcorl1, Cct5, Nol8, Mxd4, Sowahb, Cenpb, Helb, Cnksr1, Cul4a, Kdm7a, Smc1b, Mtdh, Preb, Azin1, St7, Tdp1, Rbm39, Guf1, Nadk, Rogdi, 4930507D05Rik, Pgam1, Nol6,
Pheta1, Mtss1, Esrra, Tcf25, Trip13, Stk17b, Ranbp9, Zdhhc17, Gjb2, Pitx3, Tmtc3, Kif15, Slc30a1, Pinlyp, Mertk, Setx, Tmem184b, Odr4, Septin11, Ubtd2, Myo10, Tmem238l, Whrn, Patl1, Pdxdc1,
Sstr2, Cyc1, Sys1, Slc36a1, Tnfaip8l3, Chd3, Tcf12, Gpx4, Pipox, Rpl39, Calm3, Mxd1, Yipf3, Faf2, Pros1, Tbc1d8, Eif2b1, Fam168a, Xpo1, Lyrm1, Tfip11, Prpf38b, Gnpnat1, Sirt1, Oplah,
Ksr1, Npepps, Ccdc9, Plscr3, Sowahc, Atp5mc1, Mtf2, Tomm7, Fam50b, Pdia6, Per2, Zbtb7a, Ash2l, Elk4, Sox6, Tsga10, Diablo, Rad51b, Emg1, Set, Tbl1xr1, Atrnl1, Cdkn2aip, Ncbp2, Tha1,
Cyth1, Mecp2, Usp18, Tcf7l2, Rc3h2, Parp6, Sass6, Npcd, Srebf2, Cyb5r4, Slc35b1, Gigyf2, Rfc1, Cmtm8, Trim13, Carf, Rad21, Wdr5b, Sergef, Gpd2, Fntb, Gpam, Wdfy2, Scpep1, Tagln2,
Cbr1, Rabggta, Osmr, Heatr1, Mast3, Ccdc186, Cul7, Copa, Shb, Zdhhc14, Zrsr2-ps1, Tmem183a, Steap1, Nvl, Il22ra1, Zzef1, Insr, Zdhhc3, Garin1b, Actg1, Aldh7a1, Acap3, Mllt10, Hnrnpa0, Pdzd8,
Pdk1, Lrrc42, Klhl26, Arf4, Naxd, 1700056E22Rik, Dcaf8, Fbxo5, Bcas2, Ddx50, Jade1, Cdk14
